Organism: Homo sapiens
Source: Harmonizome dataset CCLE Cell Line Gene Mutation Profiles
Set type: cell line
Association: gene-cell line associations by mutation of gene in cell line
Measurement: gene mutation by hybrid capture sequencing

Genes (81):
- GSDME (gasdermin E)
- AGAP2 (ArfGAP with GTPase domain, ankyrin repeat and PH domain 2)
- MAP3K14 (mitogen-activated protein kinase kinase kinase 14)
- EPS15 (epidermal growth factor receptor pathway substrate 15)
- TTN (titin)
- ACACB (acetyl-CoA carboxylase beta)
- CYLD (CYLD lysine 63 deubiquitinase)
- NCOA3 (nuclear receptor coactivator 3)
- ADAM28 (ADAM metallopeptidase domain 28)
- ASPH (aspartate beta-hydroxylase)
- ADGRG4 (adhesion G protein-coupled receptor G4)
- BIRC5 (baculoviral IAP repeat containing 5)
- MARK3 (microtubule affinity regulating kinase 3)
- RPS6 (ribosomal protein S6)
- AAK1 (AP2 associated kinase 1)
- MAML3 (mastermind like transcriptional coactivator 3)
- TOPBP1 (DNA topoisomerase II binding protein 1)
- CAMK2A (calcium/calmodulin dependent protein kinase II alpha)
- RHPN2 (rhophilin Rho GTPase binding protein 2)
- VEGFC (vascular endothelial growth factor C)
- FN1 (fibronectin 1)
- WNK4 (WNK lysine deficient protein kinase 4)
- PRKDC (protein kinase, DNA-activated, catalytic subunit)
- GRIA3 (glutamate ionotropic receptor AMPA type subunit 3)
- NPM1 (nucleophosmin 1)
- ALPK2 (alpha kinase 2)
- VPS13B (vacuolar protein sorting 13 homolog B)
- ARAF (A-Raf proto-oncogene, serine/threonine kinase)
- ISG15 (ISG15 ubiquitin like modifier)
- RGL4 (ral guanine nucleotide dissociation stimulator like 4)
- TTBK1 (tau tubulin kinase 1)
- EDN1 (endothelin 1)
- PLCG2 (phospholipase C gamma 2)
- PAX3 (paired box 3)
- OBSCN (obscurin, cytoskeletal calmodulin and titin-interacting RhoGEF)
- PIK3C2G (phosphatidylinositol-4-phosphate 3-kinase catalytic subunit type 2 gamma)
- CDK20 (cyclin dependent kinase 20)
- EPHA6 (EPH receptor A6)
- CHIC2 (cysteine rich hydrophobic domain 2)
- MAPK14 (mitogen-activated protein kinase 14)
- DNAH8 (dynein axonemal heavy chain 8)
- GLI3 (GLI family zinc finger 3)
- ADAM18 (ADAM metallopeptidase domain 18)
- ADAM29 (ADAM metallopeptidase domain 29)
- FGFR3 (fibroblast growth factor receptor 3)
- PTPRT (protein tyrosine phosphatase receptor type T)
- NR1H2 (nuclear receptor subfamily 1 group H member 2)
- HERC2 (HECT and RLD domain containing E3 ubiquitin protein ligase 2)
- INSRR (insulin receptor related receptor)
- MAP3K1 (mitogen-activated protein kinase kinase kinase 1)
- MLLT6 (MLLT6, PHD finger containing)
- CDK18 (cyclin dependent kinase 18)
- ADAM17 (ADAM metallopeptidase domain 17)
- CEP43 (centrosomal protein 43)
- ACACA (acetyl-CoA carboxylase alpha)
- TAF15 (TATA-box binding protein associated factor 15)
- AKAP12 (A-kinase anchoring protein 12)
- BCR (BCR activator of RhoGEF and GTPase)
- RPTOR (regulatory associated protein of MTOR complex 1)
- SMAD7 (SMAD family member 7)
- SORL1 (sortilin related receptor 1)
- CNTRL (centriolin)
- MAST3 (microtubule associated serine/threonine kinase 3)
- TRIM33 (tripartite motif containing 33)
- LRRK1 (leucine rich repeat kinase 1)
- KLK7 (kallikrein related peptidase 7)
- NCAM1 (neural cell adhesion molecule 1)
- MAST2 (microtubule associated serine/threonine kinase 2)
- GUCY2C (guanylate cyclase 2C)
- KAT6B (lysine acetyltransferase 6B)
- FLI1 (Fli-1 proto-oncogene, ETS transcription factor)
- MAPKAPK3 (MAPK activated protein kinase 3)
- HDAC1 (histone deacetylase 1)
- ITPR2 (inositol 1,4,5-trisphosphate receptor type 2)
- ILK (integrin linked kinase)
- HNF1A (HNF1 homeobox A)
- CSMD3 (CUB and Sushi multiple domains 3)
- CLTCL1 (clathrin heavy chain like 1)
- COQ8A (coenzyme Q8A)
- CSPP1 (centrosome and spindle pole associated protein 1)
- NEK3 (NIMA related kinase 3)

Set: MG63
